mitochondrion distribution
Drosophila melanogaster, Gene Ontology annotations

Any process that establishes the spatial arrangement of mitochondria between and within cells.

Identifier: GO:0048311
Synonyms: distribution of mitochondria; mitochondrial distribution
Parent terms: is a mitochondrion localization
Child terms with annotated genes: mitochondrion inheritance (2); intracellular distribution of mitochondria (5)
Aspect: biological process
Evidence codes: IBA biological aspect of ancestor; IMP mutant phenotype

Genes annotated directly (3):
- Khc (Kinesin heavy chain): involved in, IMP PMID:16887820
- Dhc64C (Dynein heavy chain 64C): involved in, IMP PMID:16887820
- milt (milton): involved in, IMP PMID:16887820; IBA

Further genes annotated to more specific terms (5):
clu, Drp1, larp, Lrrk, Pink1
